Organism: Homo sapiens
Source: ChEA3 tissue library, prostate
Content: genes co-expressed with the factor in samples of this tissue

Co-expressed genes (300):
FTOP1, ASPRV1, ANKRD53, UCN, ABCG5, SNX25P1, GJC2, OR7E91P, CIMIP2C, RP11-401N16.2, ADGRF3, RP11-694I15.7, HMGB1P31, SNTG2, PJVK, FAHD2CP, TNN, TACR1, XXCOS-LUCA11.5, SPINK8, ECEL1, CHST13, CLEC4F, OXER1, RFX8,
PRSS42P, CRYBA2, AC125238.3, RP11-111H13.1, AC093162.5, CDK15, LYG1, ZPBP2, RP11-397E7.4, MTND5P25, ESPNL, RP11-348H3.2, AC008074.5, HOXD1, MGARP, CXCR2P1, CCR3, M1AP, AC006011.4, AXDND1, MED28P3, KLHDC8A, UROC1, NONOP2, GPR55,
SLC23A3, POMC, CDK4P1, COL6A4P2, CATSPERE, NAT8B, AL513523.1, AL513523.2, RP11-115L11.1, SLC6A1, PDCL3P4, RBMXP4, CD207, RPSAP70, NDUFAF4P3, AC012358.4, TMEM198, RP4-612B18.3, RP11-420C9.1, AC097359.2, CIB4, TMEM81, DOK1, SLC10A4, HYAL1,
RP11-1E1.2, RPL15P3, RP11-379F4.1, RBP2, RP11-1365D11.1, MATN3, HNRNPKP5, CRHBP, GPBAR1, RPSAP18, NRADDP, RP11-40B20.1, NRROS, RP11-543B16.1, FAM78B, MAP10, RP11-299J3.6, NLRC4, KRT18P34, C1GALT1C1L, MRPS18AP1, RP11-562I5.1, ZBTB12BP, KCNK2, ANKDD1B,
COL6A6, RP11-724O16.1, RP11-177C12.1, GYPE, RUFY4, AC009060.2, BTLA, ROPN1L, FCF1P2, HMGB1P3, ATP5MC1P3, SNORC, NR1I2, ZMYND10, SLAMF1, RASL11B, HOXD3, CCRL2, RPS27, HAPLN2, CFAP96, CTD-2325A15.3, RP13-512J5.1, MFSD2B, PRSS44P,
ARHGEF33, MKRN2OS, ZCWPW2, CD200R1, RBM44, CFAP90, RP11-168A11.4, TMEM169, AC110615.1, GUSBP4, RP11-488L18.3, UBE2FP1, PFN4, KLKB1, RXRG, DRC1, CMTM8, FMO3, SIX2, HOXD4, RPS7P10, CFAP65, ZAP70, CR1L, CCR5,
TIMM8AP1, DKK2, SYN2, CAMKMT, RRH, AC013264.1, ZNF501, SHOX2, AC068134.10, PRLH, DMRTC2, FASLG, ERFE, MPZ, PRSS50, DNASE1L3, AC016700.6, AC110299.5, VIT, SPATA31H1, SPINK2, CX3CR1, AP000705.8, TMEM89, RPS7P1,
AC009948.7, ICOS, TULP1, RPL37A, TMEM37, BFSP2, GCKR, SLC9C2, MAP3K19, TNFAIP6, IGSF10, CRYGS, AC090958.1, RPS3AP6, INKA1, EN1, ANKRD18DP, RP11-175B9.3, AC011742.3, RP3-469D22.1, CCR2, C2orf15, ACVR1C, RP11-29H23.6, AC005517.3,
COLQ, RP11-434H6.2, RP11-456P18.2, STK32B, FCRLA, CFAP184, GPR45, AC013267.1, UQCRBP3, FAM177B, OR2W3, RP11-573D15.1, RP11-195C7.3, AC090958.5, FGFBP2, CROCC2, DNAJC19P5, CRACDL, ZIC4, OR2M1P, TTC32, CD8B, KRT8P15, CD244, TRIM61,
DCLK3, IRX1, CAPN9, CTD-2124B8.2, RP11-290P14.2, FBLN7, S100Z, PTH1R, WDSUB1, FAM86MP, CCR1, MTND4P23, AC097523.1, MTATP6P13, RPSAP26, METAP1D, AC021106.1, RPL23AP32, MTND4P11, DPPA2P2, RPL23AP24, RMDN2, MCEE, RP11-231E6.3, CREB3L4,
AL450992.6, XCL1, CAPSL, KLHDC8B, C4orf50, CCDC185, VN1R20P, ANKRD39, SMARCE1P6, C1orf105, DPM3, AC105402.3, NAA80, ARL5C, ZFAND2B, MORN2, EMX1, RP11-731D1.3, CLXN, HMGB1P27, DPT, CD247, ACMSD, ZBTB49, BGLAP,
CYS1, GRM2, DUSP5P1, IL18RAP, RP11-29O13.1, AC006461.2, RP11-565J7.1, AC004453.8, AC109829.1, GPR75-ASB3, CYB561D2, ERICH6, HSD17B7P1, NMNAT3, P2RY12, PLB1, TMEM42, RP11-565P22.6, ALK, UBE2F-SCLY, SUSD5, RGS18, RP11-723O4.6, CATSPERT, CYTL1

Transcription factor: VAX2 (ventral anterior homeobox 2)
